# Anterior Choroidal Artery Infarction

Organism: Homo sapiens
Source: DisGeNET, all sources
Class: Disease or Syndrome

Score 0.3 or more (11):
ADH1B, ALOX5AP, F2, F5, HBA1, NOS3, NPY, PLAT, PLAU, PRKCH, VDR

UMLS: C0751012
